ZNF571 (zinc finger protein 571)
Homo sapiens, ChEA3 tissue library, liver

Content: genes co-expressed with the factor in samples of this tissue

Co-expressed genes (300):
ZNF141, BCLAF3, ZNF154, CTD-2554C21.2, ZNF519, RP11-226E21.4, ZNF549, ZNF585A, ZNF708, LRRC37B, ZNF611, ZNF525, KIF27, PRDM5, COL19A1, RP11-1023L17.1, RP5-1063M23.3, ZNF813, CREB1, CFAP92, FGF13, RP3-449O17.1, EFCAB3, UHRF2P1, LRP2BP,
DYNAP, KRABD5, HLA-L, NPAP1, RP11-551L14.4, CDKL5, CCDC180, PUS7L, ZNF701, C2orf92, IGFL4, SCG3, PPP2R2B, ZNF43, PRR4, ZNF529, ZNF286B, DNAH14, EDRF1, CDC14A, PIK3C3, ZNF225, TMF1, ZNF267, METTL6,
EPC1, ZNF649, SETMAR, ZC3H12B, INSL6, ZNF605, ZNF382, ZNF555, RP11-9J18.1, ZC3H6, ZNF200, NBEA, DNM1P51, FER1L5, ZCCHC7, ZNF891, MBD5, ZNF493, PRDM2, ZNF765, CA5B, AL023806.1, WTIP, ZNF829, OLA1P3,
ZNF550, ANKRD20A3P, USP49, ZNF345, RP11-33B1.1, DDHD1, XKR4, DCP1A, NKAPP1, CCDC30, TIAM2, EIF2AK3, GLB1L3, RP11-849H4.2, TMEM260, KAT6B, USP3, TAOK1, ROCK1, ZNF766, LRRC37BP1, LASP1NB, ZNF19, SMG1P2, DTWD1,
GADL1, CSNK1G1, PARGP1, STK4, MCPH1, ZNF487, HLA-DPB2, ZNF718, UNC80, RP11-252A24.2, HMBOX1, CC2D2B, SHPRH, LINC00680, GUSBP1, ANKRD20A5P, RPS6KB1, OBI1, TTC21B, FBXO24, TTN, ZNF91, SMG1P5, RP11-848P1.9, AC008072.1,
ZNF404, MYO9A, ZNF383, FAM228B, POLR1HASP, GAN, LINC01347, EPS15P1, RP11-308D16.2, ZSCAN30, AC156455.2, CCDC148, AKAP13, ZNF518A, ARMH4, LCORL, RP11-166B2.1, KRT18P31, SPECC1L-ADORA2A, CTD-2311M21.2, RPL7P52, HELB, EIF4ENIF1, RP11-646I6.3, TAF1,
ZNF93, RPSAP6, EPB41L4A, ZNF28, ZNF774, DISC1, RP11-726G1.1, RCAN3, SLC71A3P, TULP4, TIGD1, RP11-453N18.1, HNRNPA1P68, BMS1P1, RP11-153M7.3, ZNF675, TMEM67, ZNF486, ZNF85, ZNF480, KIAA2012, TMEM182, UHRF2, ZNF626, STXBP4,
ADAM32, TET2, ZNF432, GPATCH2L, ZNF845, SUGT1, ZNF254, MCTP2, CASP8AP2, FAM153B, TOGARAM2, SULT1C5P, LRRC7, AC007326.1, NSD3, ZNF736, TPM3P9, ZNF322, ZNF260, ZNF124, DNAAF4, NCBP3, RP11-381O7.3, ZNF667, SUGT1P3,
RP11-58E21.1, CTD-2562G15.2, FBXL13, INTU, CHMP1B2P, UBE2Q2P1, RBM5, ZNF471, CSPG4P12, GCC2, RP11-834C11.7, RAB11FIP2, ZSCAN5A, SHC4, RBM12B, LRIG2, ZNF431, RPL3L, RP5-1099D15.1, MRPS31P5, RP11-758I14.3, MTHFD1P1, ANKRD36, MAGI2, CLASP2,
ADCY2, CTD-2104P17.1, MTERF1, ZFP90, APOL4, UBE2Q2P2, SMIM8, SMG1P6, CHFR, CNOT2, ZNF793, CD99P1, ZNF137P, AC005255.3, ZNF548, LRCH3, ATAD2B, INO80D, LRRC63, RAB11FIP1P1, PPFIA1, LCOR, ADCY10P1, CYB5R4, ZBTB35,
LRRC37A3, RP11-1277A3.2, RPL18P10, SEPTIN7P6, ANKRD18DP, CCDC144BP, RRN3P2, RP11-484L7.2, CTD-2026D20.3, EAF1, RP13-726E6.2, AC008132.13, RP11-52B19.10, ZFP82, OAZ3, ATCAY, DNAI4, NBPF1, ZNF737, PEAK1, KRTAP5-11, ACOT11, DNAJC27, DMTF1, WDR89,
TET1, LRRC74B, HTRA4, PRIM2, LRTM3, ZNF583, FAM231D, RAB40A, CEP164P1, XX-CR54.1, PCDHA4, ZNF286A, CHRNB2, CAPS2, MATN1, CTD-3105H18.18, ZNF415, C1QTNF9, HMGN2P46, ZNF608, KIAA1328, KHDRBS2, STK33, ZNF506, RGPD8
